Organism: Homo sapiens
Source: Harmonizome dataset TargetScan Predicted Nonconserved microRNA Targets
Set type: microRNA
Association: target gene-microRNA associations predicted using nonconserved miRNA seed sequences
Measurement: association by computational motif search

Genes (504):
MYNN, HBS1L, PHF8, LRRC39, S100A7A, ZBED8, DNAAF4, COL3A1, TVP23B, MS4A4A, CLDN23, ANKRD20A2P, ANKRD20A1, MS4A12, NADK2, DRAM2, VPS54, FMR1, TSPAN2, IFNA8, FMO5, TRAPPC10, PLAUR, WDR36, GNG4,
ANKRD20A4P, TUBE1, DLGAP5, DLGAP1, NOVA1, TTLL1, BCCIP, NADK, GMDS, UGT2A3, CNRIP1, ENTHD1, PLA2G4E, RPGRIP1L, MSH5, OOSP2, DNAJC25, RSBN1L, CYTIP, VPS37A, SCML1, NAF1, ZNF543, SNRPG, RAP1GDS1,
CPA6, SCML2, TESMIN, MICU3, ADCY10, FANCG, VAMP4, ALDH1A1, ZNF415, CCSER1, DCK, PAPOLG, SIRT5, ASB5, ABCC12, FLI1, MYLK, PERP, MAGI1, SNRPGP15, ADH7, HNMT, TCEAL6, ADAMTSL3, FDX1,
BOLL, ZNF655, GABPB2, LRRFIP1, MYDGF, SNU13, TBC1D16, ADD3, ESM1, RBBP6, ZPBP, MPP7, CCDC91, ATL3, CPLANE1, INTS12, SMAP1, ERAP1, AP5M1, PARD3B, EFEMP1, FCRL1, HIVEP1, ELMO1, CDH9,
TRPM8, ADH1B, ALPK2, MRPL33, NETO1, TNFRSF10D, TTC39B, CA13, PIGN, HMMR, ZFR, SLC26A3, TSGA10, PGBD2, LILRA3, UPRT, CD164, C12orf75, ARL4A, XRRA1, ZIC5, AQP4, MPDZ, GPR37, NODAL,
LRRC7, TLR3, ANKS1B, NID1, HACE1, FANCB, RGS19, TMEM267, PTPRE, RPL22, PDE7A, TUBGCP5, IFNW1, ZNF658, CDS1, RBM41, KCNMB3, FOXD4L3, FOXD4L6, TYW2, SLC16A10, KRTAP3-3, FBXO3, SRSF11, ITGAM,
NUDT9, KDM4C, ZNF493, MRPL50, SLC66A3, CAB39, SNX10, VSIG1, ANKRD44, TTN, ANAPC10, ASPA, PFKFB2, PPM1E, KCNJ13, MTMR8, IFNA16, SV2B, NSDHL, IFNA2, HLCS, YAP1, ZNF326, PTCD2, MAK16,
GUCY1A1, FAM169A, RP1L1, MSH4, PHF5A, ANO6, ZNF264, RAB6D, CDC40, SLC36A3, CPSF6, KLHDC1, KCTD16, C9orf72, PLSCR4, MTERF2, GABRA3, ZFAND1, RASSF9, FRG2C, MIR646HG, CWC15, IFIT5, BARD1, OR5B12,
LRRC8B, CYP20A1, TMEM38B, DIPK1A, POLA1, NR1H4, SUCLA2, DHFR2, CPNE4, VEGFD, LYSMD3, ABHD13, SASS6, N4BP2, ZNF432, ZNF705D, TRPC6, MARCHF5, CDKN2D, BOD1L1, SLC30A5, PRRG4, SART1, RGPD4, PLPPR1,
OR4N4, CLDN16, PRSS12, CCDC102B, FOXD4L4, QKI, NOP10, DMAC1, SPESP1, ZNF25, PLD5, MTF2, COLEC10, ZDHHC17, NUDT19, PLAC8, WDR72, SECISBP2, TMTC2, COIL, FHL1, MRPS14, AEBP2, SENP7, DRD1,
FLT1, NAPEPLD, DPH6, AFTPH, PYHIN1, RGPD5, ECM2, ZNF677, PRPS1, CASP7, CBR4, TRIM33, TNFAIP6, UACA, KLRC4, IFNA4, ASPH, SLC33A1, NSMCE2, FGF14, B2M, IFNA17, RGPD8, RGPD6, ABI2,
GCC2, LOC728819, VGLL2, LARP1, NPY2R, IFNA10, WDR17, HNRNPLL, ELOC, FOXD4L5, ARHGAP18, TINAG, ZNF492, TEX35, SDHD, HEATR1, PF4V1, CD1B, C9, RCBTB1, CCL18, TRPC5, TERB2, YES1, NOX4,
IFNLR1, CSF2, BMPR1A, TSPYL1, ACSL4, LYRM7, ZNF585B, ARL5B, ABCC3, TWF1, SEMA3D, PAPSS2, TMEM100, PAX4, HIGD1A, SHCBP1, ZFP30, TBXT, DBF4, SLC10A7, STEAP2, STRIP2, GOPC, F9, ECHDC2,
GADD45A, PCDHB15, EIF1AY, CRYBG1, IGF2BP3, RBAK, BET1, SLCO4C1, SDCBP, ZDHHC18, SERINC3, FIBIN, UPP2, ARHGEF10, GABRP, WEE2, MUC15, ARMCX3, CTSE, HTR4, R3HDM4, FGL2, ALG13, ZNF805, PTPN9,
SLC7A6, NME1, GRPEL1, KRTAP9-4, NUDT12, SLC38A9, CTSC, CARD18, TTLL13, PITPNC1, PDS5A, ALX1, DSN1, CLDN19, CLXN, MAP3K15, ZNF529, CD2AP, ZNF84, EVI2A, PELI2, KIAA0319, DYNLT5, SLC4A5, RICTOR,
TRIM6-TRIM34, COL1A2, ANKRD20A3P, ALG10B, PPM1B, C11orf87, THOC7, UNC45B, TRIM34, SHPRH, CGRRF1, ZNF479, FAM171B, AKAP11, VTA1, PPP4R4, CMTM8, ANGPT1, EYA4, ADGRV1, KCTD4, GSPT2, TRDMT1, DEPDC5, CDC42EP3,
SCN7A, PRR23B, ITLN1, CDCA7, PLAG1, CYB5R5, RHOXF2B, VSTM2B, NDUFAF5, CAPS2, NRXN3, ZNF850, BRD3, LIN9, RNF7, ZC2HC1A, PRKAR2B, CDV3, SNIP1, KASH5, RAB4A, UTP20, HDAC2, CCDC175, LRRC27,
AMIGO2, BEND7, KLHL42, ANXA10, ST6GAL1, RHOXF2, IL6, JAZF1, BTN2A2, INSIG2, DENND10, DOK6, MFSD8, WDR27, EDEM2, LYSET, OTUD3, RADX, GHITM, PCDH20, HMGN5, MDM2, CAPN6, ADAM22, RAB10,
MED4, ZNF345, SULT1C4, LRP1B, KCNT2, TATDN3, MYOF, OAT, ENTPD3, BBS10, GJB7, ZNF280C, SF3A1, UGT2A2, PLSCR1, FPR2, UGT2A1, ZNF792, CLCN7, ZNF470, SHLD2, ZNF260, RPRD1B, ACLY, PREPL,
ZNF169, DNAH8, ZNF527, PCDHB7, RCN1, CUL2, DISC1, GAS2, HOXA13, HDAC9, SLC16A9, TENM1, USP44, MAP3K7, ETNK1, CATSPERT, SPEG, KCNJ2, SIX1, NTRK2, SACM1L, DENND4C, ANP32E, COPS2, SGCB,
CDH26, HYCC2, XKR9, CCNB3

Set: hsa-miR-4517
Link: http://www.targetscan.org/cgi-bin/targetscan/vert_70/targetscan.cgi?mirg=hsa-miR-4517
